respiratory growth: delayed
Saccharomyces cerevisiae S288C, Saccharomyces Genome Database phenotype annotations

Growth while utilizing a nonfermentable carbon source.

Child terms with annotated genes: respiratory growth: delayed (ethanol) (1)

Genes whose perturbation gives this phenotype (1):
- MAM33 (Mam33p): null, classical genetics, exponential-phase cells of the null mutant display a growth lag when transferred from fermentable to PMID:26108620

Further genes annotated to more specific terms (1):
- HEM25 (Hem25p)
